Organism: Mus musculus
Source: Gene Ontology annotations
Aspect: biological process
Evidence codes: IMP mutant phenotype

Genes annotated directly (3):
- Hif1a (hypoxia inducible factor 1, alpha subunit): acts upstream of or within, IMP (occurs in duodenum; results in maturation of enteroendocrine cell) PMID:20808783; IMP (occurs in duodenum; results in maturation of paneth cell) PMID:20808783; IMP (occurs in duodenum; results in maturation of enterocyte) PMID:20808783
- Tmigd1 (transmembrane and immunoglobulin domain containing 1): acts upstream of or within, IMP PMID:33129760
- Hoxa5 (homeobox A5): acts upstream of or within, IMP (occurs in intestinal villus; results in maturation of columnar/cuboidal epithelial cell) PMID:10564089

GO term: intestinal epithelial cell maturation
The developmental process, independent of morphogenetic (shape) change, that is required for a columna/cuboidal epithelial cell of the intestine to attain its fully functional state. A columnar/cuboidal epithelial cell of the intestine mature as they migrate from the intestinal crypt to the villus.
Identifier: GO:0060574
Parent terms: is a columnar/cuboidal epithelial cell maturation; part of intestinal epithelial cell development
